Organism: Caenorhabditis elegans
Source: Gene Ontology annotations
Aspect: molecular function
Evidence codes: IBA biological aspect of ancestor; IEA electronic annotation

Genes annotated directly (6):
- T03G6.3: enables, IBA
- T22G5.1 (GP-PDE domain-containing protein): enables, IBA; IEA
- F13H10.5 (glycerophosphocholine cholinephosphodiesterase): enables, IBA
- T09B9.3: enables, IBA
- ZC155.4 (GP-PDE domain-containing protein): enables, IBA; IEA
- T12B3.3 (GP-PDE domain-containing protein): enables, IBA; IEA

GO term: glycerophosphodiester phosphodiesterase activity
Catalysis of the reaction: a glycerophosphodiester + H2O = an alcohol + sn-glycerol 3-phosphate.
Identifier: GO:0008889
Parent terms: is a phosphoric diester hydrolase activity
